# open neural tube

Organism: Mus musculus
Source: Mouse Genome Informatics, Mammalian Phenotype annotations of single-gene genotypes

failure of completion of the last step in the formation of the neural tube, where the paired neural folds are brought together and fuse at the dorsal midline

Genes whose perturbation gives this phenotype (158):
- Slc25a19: Slc25a19<tm1Mjl>/Slc25a19<tm1Mjl> PMID:17035501
- Sec23a: Sec23a<Gt(RRE297)Byg>/Sec23a<Gt(RRE297)Byg> PMID:26494538
- Tctn2: Tctn2<tm1.1Reit>/Tctn2<tm1.1Reit> PMID:21565611
- Dlx5: Dlx5<tm1Jlr>/Dlx5<tm1Jlr> PMID:10433912; Dlx5/Dlx6<tm1Levi>/Dlx5/Dlx6<tm1Levi> PMID:12434331
- Dvl2: Dvl2<tm1Awb>/Dvl2<tm1Awb> PMID:12421720
- 97c2: 97c2/97c2 PMID:15755804
- Kdm8: Kdm8<Gt(AZ0518)Wtsi>/Kdm8<Gt(AZ0518)Wtsi> PMID:22402282
- Cdk20: Cdk20<tm1.1Jegg>/Cdk20<tm1.1Jegg> PMID:28817564; Cdk20<tm1a(KOMP)Wtsi>/Cdk20<tm1a(KOMP)Wtsi> PMID:28817564
- Cyfip1: Cyfip1<l7Rl1-3R>/Cyfip1<l7Rl1-3R>; Cyfip1<l7Rl1-2R>/Cyfip1<l7Rl1-2R>; Cyfip1<Gt(XG769)Byg>/Cyfip1<Gt(XG769)Byg>
- Fbxl5: Fbxl5<L5Jcs32>/Fbxl5<L5Jcs32> PMID:16024820
- Zfp36l1: Zfp36l1<tm1Pjb>/Zfp36l1<tm1Pjb> PMID:15226444
- Lemd2 (LEM domain containing 2): Lemd2<Gt(DD0639)Wtsi>/Lemd2<Gt(DD0639)Wtsi> PMID:25790465
- Myc: Myc<tm1Brd>/Myc<tm1Brd> PMID:8458579
- Csde1 (cold shock domain containing E1, RNA binding): Csde1<tm1Fda>/Csde1<tm1Fda> PMID:28386023
- Sp2 (Sp2 transcription factor): Sp2<tm1.2Sus>/Sp2<tm1.2Sus> PMID:20221402
- Lmo4: Lmo4<tm2Sho>/Lmo4<tm2Sho> PMID:14966286
- Rraga: Rraga<tm1Dmsa>/Rraga<tm1Dmsa> PMID:24768164; Rraga<tm2.1Dmsa>/Rraga<tm2.1Dmsa> PMID:24768164
- Axin2: Axin2<canp>/Axin2<canp> PMID:21555575
- Dync2li1 (dynein cytoplasmic 2 light intermediate chain 1): Dync2li1<tm1Aar>/Dync2li1<tm1Aar> PMID:15371312
- Zic3: Zic3<tm1Bca>/Zic3<tm1Bca> PMID:23184148; Zic3<Bn>/Zic3<Bn> PMID:1018005; Zic3<tm1Bca>/Zic3<tm1Bca> PMID:11959836; 2 more
- Glrx3: Glrx3<Gt(RRF094)Byg>/Glrx3<Gt(RRF094)Byg> PMID:21575136
- Zfp148: Zfp148<Gt(XB878)Byg>/Zfp148<Gt(XB878)Byg> PMID:18250154
- Larp7: Larp7<tm1Ymat>/Larp7<tm1Ymat> PMID:23154982
- Vangl2: Vangl2<Lp>/Vangl2<Lp> PMID:9545534; Vangl2<Lp>/Vangl2<Lp> PMID:23406901; Vangl2<Lp-m1Jus>/Vangl2<Lp-m1Jus> PMID:11401449; 3 more
- Fen1: Fen1<tm3Klng>/Fen1<tm3Klng> PMID:18559501
- Ift38: Cluap1<tm1.2Hmd>/Cluap1<tm1.2Hmd> PMID:23742838
- Snx13: Snx13<tm1.1Frq>/Snx13<tm1.1Frq> PMID:17077144
- Ppp1r35: Ppp1r35<tm1.1(KOMP)Vlcg>/Ppp1r35<tm1.1(KOMP)Vlcg> PMID:32628936
- Abi1: Abi1<tm1.2Lko>/Abi1<tm1.2Lko> PMID:21482783
- Rab23: Rab23<opb>/Rab23<opb> PMID:7720556; Rab23<opb>/Rab23<opb> PMID:9250866
- Sufu: Sufu<tm1Aeb>/Sufu<tm1Aeb> PMID:16155214; Sufu<tm1Rto>/Sufu<tm1Rto> PMID:16459298
- Tmem132a: Tmem132a<tm1a(KOMP)Wtsi>/Tmem132a<tm1a(KOMP)Wtsi> PMID:39385148
- Tsc1 (TSC complex subunit 1): Tsc1<tm1Hin>/Tsc1<tm1Hin> PMID:11438694
- Kat2a: Kat2a<tm2Roth>/Kat2a<tm2Roth> PMID:17325035; Kat2a<tm3Roth>/Kat2a<tm3Roth> PMID:18330926; Kat2a<tm1Roth>/Kat2a<tm3Roth> PMID:18330926
- Arid1a: Arid1a<m1Mag>/Arid1a<m1Mag> PMID:23129809
- Fgf8: Fgf8<tm1.1Jyhl>/Fgf8<tm1.1Jyhl> PMID:17507393
- Qki: Qki<tm1Imeg>/Qki<tm1Imeg> PMID:14706070
- Plpp3: Plpp3<tm2Stw>/Plpp3<tm2Stw> PMID:19123136
- Tfb1m: Tfb1m<tm1.2Lrsn>/Tfb1m<tm1.2Lrsn> PMID:19356719
- Map3k7: Map3k7<Gt(XB444)Byg>/Map3k7<Gt(XB444)Byg> PMID:16260493
- Kmt2b: Kmt2b<tm1Afst>/Kmt2b<tm1Afst> PMID:16540515; Kmt2b<tm1.2Afst>/Kmt2b<tm1.2Afst> PMID:16540515
- Frem2: Frem2<my-F11>/Frem2<my-F11> PMID:16087869
- Ctnnal1: Ctnnal1<Gt(RRJ603)Byg>/Ctnnal1<Gt(RRJ603)Byg> PMID:32258033
- Scrib (scribbled planar cell polarity): Scrib<crn2>/Scrib<crn2> PMID:21515572; Scrib<Crc>/Scrib<Crc> PMID:25128525
- Crebbp: Crebbp<Gt(U-San)112Imeg>/Crebbp<Gt(U-San)112Imeg> PMID:10216070; Crebbp<tm1Dli>/Crebbp<tm1Dli> PMID:10673499; Crebbp<tm1Sis>/Crebbp<tm1Sis> PMID:10906457
- Crb2: Crb2<tm1Vlcg>/Crb2<tm1Vlcg> PMID:22072575
- Tulp3: Tulp3<tm1Jng>/Tulp3<tm1Jng> PMID:11406614; Tulp3<tm1Jng>/Tulp3<+> PMID:11406614; Tulp3<tm1b(EUCOMM)Hmgu>/Tulp3<tm1b(EUCOMM)Hmgu> PMID:30799240
- Setd2: Setd2<tm1Zhch>/Setd2<tm1Zhch> PMID:20133625
- Otx2: Otx2<tm1Sia>/Otx2<tm4Sia> PMID:11820816; Otx2<tm1Sla>/Otx2<+> PMID:8565836; Otx2<tm2Asim>/Otx2<tm2Asim> PMID:11532921
- Alx1: Alx1<tm1Crm>/Alx1<tm1Crm> PMID:8673125
- Med31: Med31<l11Jus15>/Med31<l11Jus15> PMID:12955145
- Celsr1: Celsr1<Crsh>/Celsr1<Crsh> PMID:25128525
- Shb: Shb<tm1.1Miwe>/Shb<tm1.1Miwe> PMID:17676633
- Shroom3: Shroom3<Gt(ROSA53)Sor>/Shroom3<Gt(ROSA53)Sor> PMID:10589677
- Ddx11: Ddx11<cetus>/Ddx11<cetus> PMID:22678773
- Tmed2: Tmed2<99J>/Tmed2<99J> PMID:20178780
- Sall4: Sall4<tm1Yam>/Sall4<+> PMID:19476507
- Ptch1: Ptch1<tm1Mps>/Ptch1<tm1Mps> PMID:9262482; Ptch1<tm1.1Bjw>/Ptch1<tm1.1Bjw> PMID:12872247; Ptch1<wig>/Ptch1<wig> PMID:21305688; 1 more
- Med24: Med24<tm1Rgr>/Med24<tm1Rgr> PMID:12093747
- Dnmt3l: Dnmt3l<tm1Enl>/Dnmt3l<tm1Enl> PMID:11934864
- Kif3b: Kif3b<tm1Noh>/Kif3b<tm1Noh> PMID:9865700
- Apaf1: Apaf1<tm1Her>/Apaf1<tm1Her> PMID:10656767
- Emg1: Emg1<tm1.1Btr>/Emg1<tm1.1Btr> PMID:25708872
- Dync2i2: Dync2i2<tm1Blnw>/Dync2i2<tm1Blnw> PMID:28379358; Dync2i2<Tn(pb-Act-RFP)1.1Zhu>/Dync2i2<Tn(pb-Act-RFP)1.1Zhu> PMID:37228654
- Grhl2: Grhl2<m1Nisw>/Grhl2<m1Nisw> PMID:21377456
- l4Jus2: l4Jus2/l4Jus2 PMID:16466971
- Zfp568: Zfp568<chato>/Zfp568<chato> PMID:18701545
- Srd5a3 (steroid 5 alpha-reductase 3): Srd5a3<Gt(OST436695)Lex>/Srd5a3<Gt(OST436695)Lex> PMID:20637498
- Dlx6: Dlx5/Dlx6<tm1Levi>/Dlx5/Dlx6<tm1Levi> PMID:12434331
- Set: Set<tm1.1Wgu>/Set<tm1.1Wgu> PMID:30858352
- Atp2c1: Atp2c1<tm1Ges>/Atp2c1<tm1Ges> PMID:17597066
- T: T<c-3H>/T<c-3H> PMID:15384171
- Lias: Lias<nehe>/Lias<nehe> PMID:20450902
- Cyp26a1: Cyp26a1<tm1.1Hmd>/Cyp26a1<tm1.1Hmd> PMID:17067568
- Cpox: Cpox<Rbc16>/Cpox<Rbc16> PMID:28600349
- Kdm2b: Kdm2b<tm1Nobu>/Kdm2b<tm1Nobu> PMID:21220025; Kdm2b<Gt(RRT043)Byg>/Kdm2b<Gt(RRT043)Byg> PMID:25848754
- Fkbp1a: Fkbp1a<tm1Zuk>/Fkbp1a<tm1Zuk> PMID:9461216
- Ehmt2: Ehmt2<Gt(ES62)Feil>/Ehmt2<Gt(ES62)Feil> PMID:18039842
- Sall2: Sall2<tm1Jkoh>/Sall2<tm1Jkoh> PMID:18818376
- Tenm4: Tenm4<l7Rn3-3R>/Tenm4<l7Rn3-3R> PMID:15489520
- Pax3: Pax3<Sp-2H>/Pax3<Sp-2H> PMID:10699180; Pax3<Sp>/Pax3<Sp> PMID:4826095; Pax3<Sp>/Pax3<Sp> PMID:5912439; 8 more
- m5Sapc: m5Sapc/m5Sapc PMID:16354937
- Ski: Ski<tm1Cco>/Ski<tm1Cco> PMID:9284043
- Xrn1 (5'-3' exoribonuclease 1): Xrn1<em1.1Tya>/Xrn1<em1.1Tya> PMID:34646989
- Bcl10: Bcl10<tm1Mak>/Bcl10<tm1Mak> PMID:11163238
- Ift172: Ift172<wim>/Ift172<wim> PMID:14603322; Ift172<tm1Lmgd>/Ift172<tm1Lmgd> PMID:18930042
- Numb: Numb<tm1.1Zili>/Numb<tm1.1Zili> PMID:11412999; Numb<tm1.1Ynj>/Numb<tm1.1Ynj> PMID:10841580
- g2e: g2e/g2e PMID:15755804
- Pkn2: Pkn2<tm1a(KOMP)Wtsi>/Pkn2<tm1a(KOMP)Wtsi> PMID:26774483
- Deaf1: Deaf1<tm1Sho>/Deaf1<tm1Sho> PMID:14966286
- Palld: Palld<tm1Zgwg>/Palld<tm1Zgwg> PMID:15950489
- Rad9b: Rad9b<tm1Lieb>/Rad9b<+> PMID:20842695
- Zeb1: Zeb1<tm2Yhi>/Zeb1<tm2Yhi> PMID:9389660
- Grhl3 (grainyhead like transcription factor 3): Grhl3<ct-J>/Grhl3<ct-J>; Grhl3<ct>/Grhl3<ct-J>
- Zic5: Zic5<tm1Jaru>/Zic5<tm1Jaru> PMID:15136147
- Hif1a: Hif1a<tm1Jhu>/Hif1a<tm1Jhu> PMID:9436976; Hif1a<tm1Pec>/Hif1a<tm1Pec> PMID:14659802
- Zeb2: Zeb2<tm1.2Yhi>/Zeb2<tm1.2Yhi> PMID:12522767; Zeb2<tm1.2Yhi>/Zeb2<tm1.2Yhi> PMID:16598713
- Kdm6a: Kdm6a<Gt(RRA094)Byg>/Y; Kdm6a<Gt(RRA094)Byg>/Kdm6a<Gt(RRA094)Byg> PMID:23028370; Kdm6a<tm1b(EUCOMM)Wtsi>/Kdm6a<tm1b(EUCOMM)Wtsi> PMID:23028370; 1 more
- Enpp2 (ectonucleotide pyrophosphatase/phosphodiesterase 2): Enpp2<tm1.1Whm>/Enpp2<tm1.1Whm> PMID:16782887; Enpp2<tm1.1Vart>/Enpp2<tm1.1Vart> PMID:20079728
- Ccdc160: Ccdc160<Gt(179B2)Cmhd>/Y
- nt: nt/nt PMID:9466889
- Itgb1: Itgb1<tm2Son>/Itgb1<tm2Son> PMID:12620989
- Med12: Med12<tm1Hsch>/Y PMID:20630950
- Ep300: Ep300<tm1Dli>/Ep300<+> PMID:9590171; Ep300<tm1Dli>/Ep300<tm1Dli> PMID:9590171
- Usp9x (ubiquitin specific peptidase 9, X chromosome): Usp9x<Gt(XK141)Byg>/Y
- Supt20: Supt20<drey>/Supt20<drey> PMID:16751104
- Foxb1: Foxb1<tm1Blh>/Foxb1<tm1Blh> PMID:9118797
- Ss18: Ss18<tm1Adg>/Ss18<tm1Adg> PMID:16926188
- Gldc: Gldc<Gt(EUCG0001d02)Hmgu>/Gldc<Gt(EUCG0001d02)Hmgu> PMID:25736695
- Marcks: Marcks<tm1Pjb>/Marcks<tm1Pjb> PMID:8922669
- Phactr4: Phactr4<humdy>/Phactr4<humdy> PMID:17609112
- Pak2: Pak2<tm1Rjak>/Pak2<tm1Rjak> PMID:21499899
- Ift122: Ift122<sopb>/Ift122<sopb> PMID:21209331; Mbd4/Ift122<tm1Abc>/Mbd4/Ift122<tm1Abc> PMID:19000668
- Alx3: Alx3<tm1Hubr>/Alx3<tm1Hubr> PMID:20534379
- Mthfd1l: Mthfd1l<tm1b(EUCOMM)Wtsi>/Mthfd1l<tm1b(EUCOMM)Wtsi> PMID:23267094
- Tfap2a: Tfap2a<tm1Jae>/Tfap2a<+> PMID:11967920; Tfap2a<tm1Hsv>/Tfap2a<tm1Hsv> PMID:11744375; Tfap2a<tm1.1Hsv>/Tfap2a<tm1.1Hsv> PMID:11744375
- Cfl1: Cfl1<tm1.2Wit>/Cfl1<tm1.2Wit> PMID:15649475; Cfl1<c5>/Cfl1<c5> PMID:23406901
- Ift57: Ift57<tm1Dwni>/Ift57<tm1Dwni> PMID:17027958; Ift57<tm2Dwni>/Ift57<tm2Dwni> PMID:17027958
- Ipmk: Ipmk<tm1Yrk>/Ipmk<tm1Yrk> PMID:15939867
- Hgs (HGF-regulated tyrosine kinase substrate): Hgs<tm1Sor>/Hgs<tm1Sor> PMID:10364163
- Fbxw7: Fbxw7<tm1Sje>/Fbxw7<tm1Sje> PMID:14766969
- Ptpn11: Ptpn11<tm1Paw>/Ptpn11<tm1Paw> PMID:9171349
- Rbm12: Rbm12<m1Tc>/Rbm12<m1Tc> PMID:22384391
- Brca2 (breast cancer 2, early onset): Brca2<tm1Mbn>/Brca2<tm1Mbn> PMID:10942534
- Trim28: Trim28<chatwo>/Trim28<chatwo> PMID:22110054
- Plxnb2: Plxnb2<tm1Rkun>/Plxnb2<tm1Rkun> PMID:17554007
- Sec24b: Sec24b<Y613X>/Sec24b<Y613X> PMID:19966784
- Cited2: Cited2<tm1Jpmb>/Cited2<tm1Jpmb> PMID:11823447
- Terc: Terc<tm1Rdp>/Terc<tm1Rdp> PMID:10064584
- Csk: Csk<tm1Sor>/Csk<tm1Sor> PMID:7685657; Csk<tm2Sia>/Csk<tm2Sia> PMID:8513497
- Rere: Rere<om>/Rere<Gt(PTO26)1Byg> PMID:14645126
- Twist1: Twist1<Pde>/Twist1<Pde> PMID:11350121; Twist1<tm1Bhr>/Twist1<tm1Bhr> PMID:7729687
- Mthfd1: Mthfd1<tm1.1Rzn>/Mthfd1<tm1.1Rzn> PMID:23704330
- Tsc2: Tsc2<tm1Mjg>/Tsc2<tm1Mjg> PMID:17245776
- Bmp2: Bmp2<tm1Brd>/Bmp2<tm1Brd> PMID:8898212
- Grip1: Grip1<eb>/Grip1<eb> PMID:10974668
- Pten: Pten<tm1.1Hwu>/Pten<tm1.1Hwu> PMID:16818619; Pten<tm1Mak>/Pten<+> PMID:15492213
- Ehmt1 (euchromatic histone methyltransferase 1): Ehmt1<tm1Yshk>/Ehmt1<tm1Yshk> PMID:15774718
- Erf: Erf<tm1Gmav>/Erf<tm1Gmav> PMID:17502352
- Ago2: Ago2<tm1Ghan>/Ago2<tm1Ghan> PMID:15284456
- Nckap1: Nckap1<khlo>/Nckap1<khlo> PMID:16831833
- Mbd4: Mbd4/Ift122<tm1Abc>/Mbd4/Ift122<tm1Abc> PMID:19000668
- Slc25a32: Slc25a32<Gt(IST11480G10)Tigm>/Slc25a32<Gt(IST11480G10)Tigm> PMID:29666258
- Dlc1: Dlc1<tm1Lec>/Dlc1<tm1Lec> PMID:15710412; Dlc1<Gt(XE082)Byg>/Dlc1<Gt(XE082)Byg> PMID:20199662
- Ift88: Ift88<tm1Rpw>/Ift88<tm1.1Bky> PMID:17166921
- Brd1: Brd1<tm1Hko>/Brd1<tm1Hko> PMID:21753189
- Hira: Hira<tm1Pjs>/Hira<tm1Pjs> PMID:11884616
- Xist: Xist<tm5.2Nbd>/Xist<+> PMID:21389056
- Dnmt1 (DNA methyltransferase 1): Dnmt1<tm2Enl>/Dnmt1<tm2Enl> PMID:17893328; Dnmt1<tm1Okan>/Dnmt1<tm2Enl> PMID:17893328
- Nog: Nog<tm1Amc>/Nog<tm1Amc> PMID:11330864; Nog<tm1Amc>/Nog<tm1Amc> PMID:17260385
- Brca1: Brca1<tm1Bhk>/Brca1<tm1Bhk> PMID:8563759; Brca1<tm1Bhk>/Brca1<tm1Bhk> PMID:10942534
- Pdgfra: Pdgfra<tm10(Pdgfra/tor)Sor>/Pdgfra<tm10(Pdgfra/tor)Sor> PMID:12748302; Pdgfra<tm9(Pdgfra/Fgfr1)Sor>/Pdgfra<+> PMID:12748302
- Coq7: Coq7<tm1Tsh>/Coq7<tm1Tsh> PMID:11716496
- Tcof1: Tcof1<tm1Mjd>/Tcof1<+> PMID:10888597
- Tgfb1: Tgfb1<tm1N>/Tgfb1<tm1N> PMID:7600998
- Ovol2: Ovol2<tm1Sito>/Ovol2<tm1Sito> PMID:17573777
- Dnmt3b: Dnmt3b<tm5.2Enl>/Dnmt3b<tm5.2Enl> PMID:15215868
- Axd: Axd/Axd<+> PMID:2218945

Further genes annotated to more specific terms (76):
Actg1, Ambra1, Amt, Apbb2, Arhgap35, Arl13b, Atmin, Brd2, Cep97, Chtop, Cnnm2, Crkl, Cwc22, Dact1, Dlg5, Dnm1, F2r, Fgfr1, Fkbp8, Foxc2, Foxp4, gpg2, Gpr161, Gt(ROSA)26Sor, Ift140,
Itpk1, Kitl, Krt14, Lasp1, Lmx1a, Lrp6, m12Bei, m7Anu, Map3k4, Marcksl1, Mbd6, Mdfi, Mesp2, Mut1170, Myb, Nalcn, Nxn, Pccb, Pdgfc, Pedm52, Pkd1, Prrx1, Ptk7, Ptpn9, Rapgef2,
Rbbp4, Rbm22, Rpl38, Sestd1, Skax14, Smg5, Snai2, sno, Snx3, Sp8, Suz12, Tbr1, Tctn1, Tgfb2, Tmem67, Traf4, Trp53bp2, Trpm6, Ubr2, Ufsp2, Wnt3a, Xpo1, Xpo5, Zc3h11a, Zc3h4,
Zic2

Identifier: MP:0000929
Synonyms: failure of neural tube closure; hydrocele spinalis; schistorrhachis
Parent terms: is a abnormal neural tube closure
Child terms with annotated genes: spina bifida (92); meningomyelocele (3); meningocele (1); myelocele (2)
